Gene set: gland morphogenesis
Species: Homo sapiens
Database: Harmonizome dataset GO Biological Process Annotations 2025
Description: The process in which the anatomical structures of a gland are generated and organized. (Gene Ontology, GO_0022612)
Link: http://amigo.geneontology.org/amigo/term/GO:0022612
Set type: biological process
Association: gene-biological process associations from curated gene annotations
Measurement: association by literature curation

Genes (7):
NHERF1 TGFB3 TGFB1 TGFB2 EZR FGFR2 MSN
